# PMC9310257-jitc-2022-004892supp008.xlsx-5 MDSC Signature Up genes-MDSC Up Gene Signature

Organism: Homo sapiens
Source: Enrichr library Rummagene signatures
Set type: gene sets mined from supplementary tables of open-access papers
Resource: https://rummagene.com/

Labelled up (35):
- IRAK3 (interleukin 1 receptor associated kinase 3)
- CST7 (cystatin F)
- TLR5 (toll like receptor 5)
- ELANE (elastase, neutrophil expressed)
- TNF (tumor necrosis factor)
- SYK (spleen associated tyrosine kinase)
- IRAK4 (interleukin 1 receptor associated kinase 4)
- LTB4R (leukotriene B4 receptor)
- FKBP1A (FKBP prolyl isomerase 1A)
- MYD88 (MYD88 innate immune signal transduction adaptor)
- CD24 (CD24 molecule)
- IL18R1 (interleukin 18 receptor 1)
- STAT5B (signal transducer and activator of transcription 5B)
- CD177 (CD177 molecule)
- FKBP1C (FKBP prolyl isomerase family member 1C)
- NFKBIA (NFKB inhibitor alpha)
- IRAK2 (interleukin 1 receptor associated kinase 2)
- CTSC (cathepsin C)
- CSF3R (colony stimulating factor 3 receptor)
- NCF4 (neutrophil cytosolic factor 4)
- CD14 (CD14 molecule)
- MMP8 (matrix metallopeptidase 8)
- CTSG (cathepsin G)
- MMP25 (matrix metallopeptidase 25)
- TLR4 (toll like receptor 4)
- CXCL16 (C-X-C motif chemokine ligand 16)
- CKLF (chemokine like factor)
- TOLLIP (toll interacting protein)
- MMP9 (matrix metallopeptidase 9)
- IL4R (interleukin 4 receptor)
- IL10RB (interleukin 10 receptor subunit beta)
- IL17RA (interleukin 17 receptor A)
- NFAM1 (NFAT activating protein with ITAM motif 1)
- MPO (myeloperoxidase)
- JAK2 (Janus kinase 2)

Study: PMC9310257
